# vitamin K biosynthetic process

Organism: Dictyostelium discoideum
Source: Gene Ontology annotations
Aspect: biological process
Evidence codes: IBA biological aspect of ancestor

The chemical reactions and pathways resulting in the formation of any of the forms of vitamin K, quinone-derived vitamins which are involved in the synthesis of blood-clotting factors in mammals.

Genes annotated directly: involved in, IBA (5):
- DDB_G0292976 (hypothetical protein)
- DDB_G0287509 (UbiA prenyltransferase family protein)
- DDB_G0275791 (hypothetical protein)
- DDB_G0295777 (UbiA prenyltransferase family protein)
- DDB_G0269330 (hypothetical protein)

Identifier: GO:0042371
Synonyms: vitamin K anabolism; vitamin K biosynthesis; vitamin K formation; vitamin K synthesis
Parent terms: is a ketone biosynthetic process; is a fat-soluble vitamin biosynthetic process; is a vitamin K metabolic process
